determination of pancreatic left/right asymmetry
Danio rerio, ZFIN single-gene phenotypes, by affected structure or process

Determination of the asymmetric location of the pancreas with respect to the left and right halves of the organism.

Identifier: GO:0035469
Parent terms: is a determination of left/right symmetry; part of pancreas development
Aspect: biological process

Genes whose perturbation gives this phenotype (44):
- atr (ATR checkpoint kinase): (decreased occurrence) WT + MO1-atr ZDB-PUB-160226-15
- bbs1 (Bardet-Biedl syndrome 1): (process quality) WT + MO2-bbs1 ZDB-PUB-131025-1
- camk2a (calcium/calmodulin dependent protein kinase II alpha): (disrupted) WT + MO2-camk2a ZDB-PUB-100719-59
- camk2b2 (calcium/calmodulin dependent protein kinase II beta 2): (disrupted) WT + MO2-camk2b2 ZDB-PUB-100719-59
- camk2g1 (calcium/calmodulin dependent protein kinase II gamma 1): (disrupted) WT + MO1-camk2g1 ZDB-PUB-100719-59
- cfap298 (cilia and flagella associated protein 298): (decreased process quality) cfap298<tj271/tj271> ZDB-PUB-160226-23; (decreased process quality) cfap298<tm304/tm304> ZDB-PUB-160226-23
- cftr (CF transmembrane conductance regulator): (decreased occurrence) AB + MO1-cftr + MO2-cftr ZDB-PUB-190209-4; (disrupted) AB + MO1-cftr + MO2-cftr ZDB-PUB-200603-3
- cirop (ciliated left-right organizer metallopeptidase): (process quality) cirop<imb10/imb10> (AB) ZDB-PUB-211216-8
- dcdc2b (doublecortin domain containing 2B): (disrupted) WT + MO1-dcdc2b ZDB-PUB-150106-3
- dld (deltaD): (process quality) dld<tr233/tr233>; s870Tg ZDB-PUB-140617-4
- dnaaf4 (dynein axonemal assembly factor 4): (disrupted) AB + MO1-dnaaf4 + MO2-dnaaf4 ZDB-PUB-130607-13
- dnmt1 (DNA methyltransferase 1): (disrupted) dnmt1<s872/s872>; gz15Tg; m1018Tg + MO4-dnmt1 ZDB-PUB-170909-7
- dnmt3bb.1 (DNA methyltransferase 3 beta, tandem duplicate b.1): (disrupted) twu34Tg + MO1-dnmt3bb.1 ZDB-PUB-170909-7
- fgf4 (fibroblast growth factor 4): (disrupted) WT + MO3-fgf4 ZDB-PUB-090616-6; (disrupted) WT + MO2-fgf4 ZDB-PUB-090616-6
- fgfr2 (fibroblast growth factor receptor 2): (disrupted) WT + MO3-fgfr2 ZDB-PUB-110713-70; (disrupted) WT + MO1-fgfr2 ZDB-PUB-110713-70; (disrupted) WT + MO4-fgfr2 ZDB-PUB-110713-70; 1 more
- glis2b (GLIS family zinc finger 2b): (process quality) WT + MO1-glis2b ZDB-PUB-131025-1
- gmnn (geminin DNA replication inhibitor): (disrupted) gz15Tg + MO2-gmnn ZDB-PUB-110519-30; (disrupted) AB + MO2-gmnn ZDB-PUB-110519-30
- grk5l (G protein-coupled receptor kinase 5 like): (disrupted) AB + MO1-grk5l ZDB-PUB-160914-6
- ikzf5 (IKAROS family zinc finger 5): (process quality) WT + MO1-ikzf5 ZDB-PUB-130405-6; (decreased process quality) WT + MO1-ikzf5 ZDB-PUB-130405-6
- invs (inversin): (disrupted) WT + MO2-invs ZDB-PUB-100518-7
- jazf1b (JAZF zinc finger 1b): (disrupted) WT + MO1-jazf1b ZDB-PUB-100910-34
- kics2 (KICSTOR subunit 2): (decreased process quality) AB/EKW + MO2-kics2 ZDB-PUB-250119-2; (decreased process quality) AB/EKW + MO1-kics2 ZDB-PUB-250119-2
- lamb1a (laminin subunit beta 1a): (decreased process quality) lamb1a<s804/s804>; s854Tg ZDB-PUB-130709-51; (decreased process quality) s854Tg + MO2-lamb1a ZDB-PUB-130709-51; (decreased process quality) lamb1a<s804/s804> ZDB-PUB-130709-51
- mcamb (melanoma cell adhesion molecule b): (decreased occurrence) TU + MO3-mcamb ZDB-PUB-170608-5
- myo1d (myosin 1D): (process quality) myo1d<nce16b/nce16b> ZDB-PUB-180518-3
- nphp3 (nephronophthisis 3): (disrupted) WT + MO1-nphp3 ZDB-PUB-100518-7
- nphp4 (nephronophthisis 4): (process quality) WT + MO5-nphp4 ZDB-PUB-120503-24; (process quality) WT + MO6-nphp4 ZDB-PUB-120503-24; (process quality) WT + MO4-nphp4 ZDB-PUB-120503-24
- nudcd2 (NudC domain containing 2): (disrupted) TU + MO1-nudcd2 ZDB-PUB-210905-2
- orc1 (origin recognition complex, subunit 1): (disrupted) WT + MO1-orc1 ZDB-PUB-190131-3
- orc4 (origin recognition complex, subunit 4): (disrupted) WT + MO1-orc4 ZDB-PUB-190131-3
- orc6 (origin recognition complex, subunit 6): (disrupted) WT + MO1-orc6 ZDB-PUB-190131-3
- pdx1 (pancreatic and duodenal homeobox 1): (process quality) WT + MO1-pdx1 ZDB-PUB-010807-13
- rab23 (RAB23, member RAS oncogene family): (process quality) WT + MO1-rab23 ZDB-PUB-140513-62; (process quality) WT + MO2-rab23 ZDB-PUB-140513-62
- rargb (retinoic acid receptor, gamma b): (disrupted) WT + MO1-rargb ZDB-PUB-120928-22
- rock2b (rho-associated, coiled-coil containing protein kinase 2b): (disrupted) AB + MO2-rock2b ZDB-PUB-101201-10; (disrupted) AB + MO1-rock2b ZDB-PUB-101201-10
- septin6 (septin 6): (process quality) WT + MO2-septin6 ZDB-PUB-140402-8; (process quality) WT + MO1-septin6 ZDB-PUB-140402-8
- setdb2 (SET domain bifurcated histone lysine methyltransferase 2): (disrupted) WT + MO1-setdb2 ZDB-PUB-110128-11; (disrupted) WT + MO2-setdb2 ZDB-PUB-110128-11
- sox17 (SRY-box transcription factor 17): (disrupted) WT + MO2-sox17 ZDB-PUB-101011-54
- spaw (southpaw): (disrupted) WT + MO2-spaw ZDB-PUB-051012-8; (process quality) spaw<t30973/t30973> ZDB-PUB-131218-17; (process quality) WT + MO1-spaw ZDB-PUB-030425-22
- tbx16 (T-box transcription factor 16): (decreased occurrence) AB + MO3-tbx16 ZDB-PUB-170629-1
- tbxta (T-box transcription factor Ta): (decreased occurrence) AB + MO2-tbxta ZDB-PUB-170629-1
- trib3 (tribbles pseudokinase 3): (disrupted) WT + MO1-trib3 ZDB-PUB-140123-11
- tspan4a (tetraspanin 4a): (decreased occurrence) tspan4a<tsu2cd/tsu2cd> ZDB-PUB-190803-9
- tspan6 (tetraspanin 6): (decreased occurrence) tspan6<tsu10ci/tsu10ci> ZDB-PUB-190803-9
